# PD188412

Organism: Homo sapiens
Source: Probes & Drugs

Targets (6):
- GABRA1 (gamma-aminobutyric acid type A receptor subunit alpha1): cellular pActivity 7.75
- GABRA2 (gamma-aminobutyric acid type A receptor subunit alpha2): cellular pActivity 7.22
- GABRA3 (gamma-aminobutyric acid type A receptor subunit alpha3): cellular pActivity 6.94
- GABRA5 (gamma-aminobutyric acid type A receptor subunit alpha5): cellular pActivity 6.67
- GABRB3 (gamma-aminobutyric acid type A receptor subunit beta3): cellular pActivity 6.67
- GABRG2 (gamma-aminobutyric acid type A receptor subunit gamma2): cellular pActivity 6.67
